Albuminuria
Homo sapiens, Harmonizome dataset dbGAP Gene-Trait Associations

Increased concentration of albumin in the urine. (Human Phenotype Ontology, HP_0012592)

Set type: trait
Association: gene-trait associations curated from genetic association studies
Measurement: genetic association by data aggregation from genome-wide association and other genetic association studies

Genes (26):
- SSBP2 (single stranded DNA binding protein 2)
- CDKAL1 (CDKAL1 threonylcarbamoyladenosine tRNA methylthiotransferase)
- DPP4 (dipeptidyl peptidase 4)
- EIF3A (eukaryotic translation initiation factor 3 subunit A)
- MICU3 (mitochondrial calcium uptake 3)
- MREG (melanoregulin)
- CUBN (cubilin)
- CCSER1 (coiled-coil serine rich protein 1)
- MALRD1 (MAM and LDL receptor class A domain containing 1)
- DOK5 (docking protein 5)
- DECR1 (2,4-dienoyl-CoA reductase 1)
- SPAG16 (sperm associated antigen 16)
- NPAS3 (neuronal PAS domain protein 3)
- RAD54B (RAD54 homolog B)
- PTPRK (protein tyrosine phosphatase receptor type K)
- ADAM23 (ADAM metallopeptidase domain 23)
- FGD4 (FYVE, RhoGEF and PH domain containing 4)
- SLC35F3 (solute carrier family 35 member F3)
- EFHC1 (EF-hand domain containing 1)
- RPH3A (rabphilin 3A)
- SMIM23 (small integral membrane protein 23)
- DISC1 (DISC1 scaffold protein)
- HS6ST3 (heparan sulfate 6-O-sulfotransferase 3)
- GLI3 (GLI family zinc finger 3)
- SLC35F4 (solute carrier family 35 member F4)
- CLEC1B (C-type lectin domain family 1 member B)
